Set: Multipotent Progenitor Cell (Mpp) (id:429)
Species: Homo sapiens
Database: Enrichr library HuBMAP ASCT plus B augmented w RNAseq Coexpression
Set type: marker genes of a cell type
Resource: https://hubmapconsortium.github.io/ccf-asct-reporter/

Genes (100):
NKG7, RNASE6, LILRB2, SLA, C1orf162, GIMAP5, FLI1, IGLL1, CPA3, IGKC, HLA-DPA1, AOAH, GIMAP1, WDFY4, PRSS57, GMFG, MNDA, CD48, GAPT, MPO, HLA-DRA, RASAL3, RNASE2, GIMAP4, P2RX1,
IGHM, HCLS1, FCER1G, SNX20, TRGC2, CD244, CD300LF, RASGRP2, FCER1A, IRF8, GIMAP6, ITGAL, LY86, BIN2, TFEC, RGS18, ARHGEF6, ARHGAP9, PIK3R6, TYROBP, P2RY14, IL10RA, SH2D3C, CD53, CD93,
HLA-DPB1, SPI1, GIMAP8, CD300A, CTSG, PLEK, CD79B, ARHGAP30, JAML, GIMAP7, FGR, SELL, CSF2RB, CD34, BTK, HBB, LAIR1, CCR2, NCKAP1L, MS4A6A, CD69, RCSD1, SPNS3, AIF1, PPP1R16B,
LCP2, ELMO1, SPINK2, LAPTM5, SASH3, SELP, CD52, F13A1, HCK, PECAM1, HLA-DQB1, LST1, CLEC9A, PIK3R5, HLA-DMB, HLA-DRB1, MPEG1, FLT3, PTPRC, PIK3CG, NCF4, IKZF1, DOK2, TAGAP, PARVG
